enteroendocrine cell differentiation
Macaca mulatta, Gene Ontology annotations

The process in which a relatively unspecialized cell acquires specialized structural and/or functional features of an enteroendocrine cell. Enteroendocrine cells are hormonally active epithelial cells in the gut that constitute the diffuse neuroendocrine system.

Identifier: GO:0035883
Parent terms: is a epithelial cell differentiation
Child terms with annotated genes: type B pancreatic cell differentiation (14); pancreatic A cell differentiation (4); pancreatic epsilon cell differentiation (1); intestinal enterochromaffin enteroendocrine cell differentiation (1); intestinal type G enteroendocrine cell differentiation (1); intestinal type I enteroendocrine cell differentiation (1); intestinal type L enteroendocrine cell differentiation (1); intestinal type N enteroendocrine cell differentiation (1); intestinal type D enteroendocrine cell differentiation (2)
Aspect: biological process
Evidence codes: IEA electronic annotation

Genes annotated directly: involved in, IEA (4):
ARX, NEUROD1, NEUROG3, PAX4

Further genes annotated to more specific terms (13):
ANKRD55 BMP4 BMP5 BMP6 CDH2 CDK6 DLL1 INSM1 MNX1 PAX6 PDX1 RFX3 RFX6
